Organism: Macaca mulatta
Source: Gene Ontology annotations
Aspect: molecular function
Evidence codes: IBA biological aspect of ancestor; IEA electronic annotation

Genes annotated directly (1):
- ENPP1 (ectonucleotide pyrophosphatase/phosphodiesterase 1): enables, IBA; IEA

Further genes annotated to more specific terms (5):
ENPP5, FLAD1, NUDT12, NUDT6, SELENOO

GO term: dinucleotide phosphatase activity
Catalysis of the reaction: a dinucleotide + H2O = 2 mononucleotides.
Identifier: GO:0004551
Synonyms: nucleotide pyrophosphatase activity
Parent terms: is a pyrophosphatase activity
Child terms with annotated genes: NAD+ diphosphatase activity (3); NADH pyrophosphatase activity (4); FAD diphosphatase activity (2)
